# positive regulation of alpha-beta T cell activation

Organism: Macaca mulatta
Source: Gene Ontology annotations
Aspect: biological process
Evidence codes: IEA electronic annotation

Any process that activates or increases the frequency, rate or extent of alpha-beta T cell activation.

Genes annotated directly (1):
- IL23A (interleukin 23 subunit alpha): involved in, IEA

Further genes annotated to more specific terms (34):
- MAMU-DRA (major histocompatibility complex, class II, DR alpha)
- RHOA (ras homolog family member A)
- AP3B1 (adaptor related protein complex 3 subunit beta 1)
- GLI3 (GLI family zinc finger 3)
- NCKAP1L (NCK associated protein 1 like)
- PRKCZ (protein kinase C zeta)
- BRD2 (bromodomain containing 2)
- OPA1 (OPA1 mitochondrial dynamin like GTPase)
- SOCS5 (suppressor of cytokine signaling 5)
- MAMU-E (major histocompatibility complex, class I, E)
- TGFBR2 (transforming growth factor beta receptor 2)
- ZBTB16 (zinc finger and BTB domain containing 16)
- MALT1 (MALT1 paracaspase)
- IL12B (interleukin 12B)
- ZBTB7B (zinc finger and BTB domain containing 7B)
- SHH (sonic hedgehog signaling molecule)
- RUNX3 (RUNX family transcription factor 3)
- CCR2 (C-C motif chemokine receptor 2)
- IL12A (interleukin 12A)
- IL18 (interleukin 18)
- PRKCQ (protein kinase C theta)
- CBFB (core-binding factor subunit beta)
- EP300 (E1A binding protein p300)
- SOCS1 (suppressor of cytokine signaling 1)
- RARA (retinoic acid receptor alpha)
- NXPE3 (neurexophilin and PC-esterase domain family member 3)
- ANXA1 (annexin A1)
- RASAL3 (RAS protein activator like 3)
- KLHL25 (kelch like family member 25)
- IHH (Indian hedgehog signaling molecule)
- PTPN22 (protein tyrosine phosphatase non-receptor type 22)
- CD81 (CD81 molecule)
- NKAP (NFKB activating protein)
- NLRP3 (NLR family pyrin domain containing 3)

Identifier: GO:0046635
Synonyms: positive regulation of alpha-beta T lymphocyte activation; positive regulation of alpha-beta T-cell activation; positive regulation of alpha-beta T-lymphocyte activation; up regulation of alpha-beta T cell activation; up-regulation of alpha-beta T cell activation; upregulation of alpha-beta T cell activation
Parent terms: is a regulation of alpha-beta T cell activation; is a positive regulation of T cell activation
Regulates: positively regulates alpha-beta T cell activation
Child terms with annotated genes: positive regulation of alpha-beta T cell differentiation (26); positive regulation of alpha-beta T cell proliferation (9); positive regulation of NK T cell activation (5); positive regulation of CD4-positive, alpha-beta T cell activation (21); positive regulation of CD8-positive, alpha-beta T cell activation (5)
